Pathway: De novo gdp-fucose biosynthesis (GDPFUC)
Species: Drosophila melanogaster
Database: FlyBase metabolic pathways
Identifier: FBgg0002026
Parent terms: subgroup of Nucleotide-sugar biosynthesis (NTSUB)

Members (4):
Efr Gmd Gmer nac
